GO term: double-strand break repair via homologous recombination
Species: Candida tropicalis MYA-3404
Database: Gene Ontology annotations
Description: The error-free repair of a double-strand break in DNA in which the broken DNA molecule is repaired using homologous sequences. A strand in the broken DNA searches for a homologous region in an intact chromosome to serve as the template for DNA synthesis. The restoration of two intact DNA molecules results in the exchange, reciprocal or nonreciprocal, of genetic material between the intact DNA molecule and the broken DNA molecule.
Identifier: GO:0000724
Synonyms: HDR; homologous recombinational repair; homology-directed repair; HRR; Rad51-dependent recombinational repair; Rhp51-dependent recombinational repair
Parent terms: is a recombinational repair; is a double-strand break repair
Aspect: biological process
Evidence codes: IEA electronic annotation

Genes annotated directly (3):
- RAD52 (recombinase): acts upstream of or within, IEA
- RAD51 (recombinase): acts upstream of or within, IEA
- MMS21 (SUMO ligase): acts upstream of or within, IEA
